# 'de novo' IMP biosynthetic process

Organism: Arabidopsis thaliana
Source: Gene Ontology annotations
Aspect: biological process
Evidence codes: IBA biological aspect of ancestor; IEA electronic annotation

The chemical reactions and pathways resulting in the formation of IMP, inosine monophosphate, by the stepwise assembly of a purine ring on ribose 5-phosphate.

Genes annotated directly (2):
- AT1G31220 (Formyl transferase): involved in, IEA; IBA
- PUR7 (purin 7): involved in, IBA; IEA

Genes annotated directly: involved in, IEA (10):
PUR4 ASE3 AT5G47435 ASE1 ASE2 AT2G37690 PUR2 PUR5 AT2G05140 AT4G17360

Identifier: GO:0006189
Synonyms: 'de novo' IMP anabolism; 'de novo' IMP biosynthesis; 'de novo' IMP formation; 'de novo' IMP synthesis
Parent terms: is a IMP biosynthetic process
